cytidine deaminase activity
Homo sapiens, Gene Ontology annotations

Catalysis of the reaction: cytidine + H+ + H2O = uridine + NH4 and deoxycytidine + H+ + H2O = deoxyuridine + NH4+.

Identifier: GO:0004126
Synonyms: (deoxy)cytidine deaminase activity
Parent terms: is a hydrolase activity, acting on carbon-nitrogen (but not peptide) bonds, in cyclic amidines; is a deaminase activity
Aspect: molecular function
Evidence codes: IBA biological aspect of ancestor; IC inferred by curator; IDA direct assay; IEA electronic annotation; IMP mutant phenotype; NAS non-traceable author statement; TAS traceable author statement

Genes annotated directly (12):
- APOBEC3H (apolipoprotein B mRNA editing enzyme catalytic subunit 3H): enables, IDA PMID:16571802; IDA PMID:29290613; IBA; IEA
- AICDA (activation induced cytidine deaminase): enables, NAS PMID:10950930; IDA PMID:18722174; IBA; IEA
- APOBEC3A (apolipoprotein B mRNA editing enzyme catalytic subunit 3A): enables, IDA PMID:16527742; IMP PMID:20062055; IDA PMID:21123384; IMP PMID:22457529; 2 more
- APOBEC3F (apolipoprotein B mRNA editing enzyme catalytic subunit 3F): enables, IDA PMID:17121840; IBA
- APOBEC2 (apolipoprotein B mRNA editing enzyme catalytic subunit 2): enables, IDA PMID:10403781; TAS PMID:10403781; IBA; IEA
- APOBEC3B (apolipoprotein B mRNA editing enzyme catalytic subunit 3B): enables, IMP PMID:22457529; IBA
- CDADC1 (cytidine and dCMP deaminase domain containing 1): enables, IDA PMID:26945630
- APOBEC3D (apolipoprotein B mRNA editing enzyme catalytic subunit 3D): enables, IBA
- APOBEC1 (apolipoprotein B mRNA editing enzyme catalytic subunit 1): enables, IC PMID:24916387; TAS PMID:7736571; TAS; IBA
- APOBEC3C (apolipoprotein B mRNA editing enzyme catalytic subunit 3C): enables, IBA
- CDA (cytidine deaminase): enables, IDA PMID:7923172; IDA (part of CMP catabolic process; occurs in cytosol; has input cytidine) PMID:7923172; IDA (part of dCMP catabolic process; occurs in cytosol; has input 2'-deoxycytidine) PMID:8812871; IDA PMID:9596658; 2 more
- APOBEC3G (apolipoprotein B mRNA editing enzyme catalytic subunit 3G): enables, IDA PMID:12808465; IDA PMID:16378963; TAS PMID:17121840; IDA PMID:25542899; 1 more

Complexes and other annotated entities (1):
- C-to-U editosome complex: enables, IDA PMID:11134005
